# Anaplastic oligodendroglioma ORPHA:251630

Organism: Homo sapiens
Source: Enrichr library Orphanet Augmented 2021
Set type: genes associated with a disease
Resource: http://www.orphadata.org/

Genes (102):
- RAD17 (RAD17 checkpoint clamp loader component)
- PCCB (propionyl-CoA carboxylase subunit beta)
- CLNS1A (chloride nucleotide-sensitive channel 1A)
- UQCRC2 (ubiquinol-cytochrome c reductase core protein 2)
- PDIK1L (PDLIM1 interacting kinase 1 like)
- CBX3 (chromobox 3)
- HADHA (hydroxyacyl-CoA dehydrogenase trifunctional multienzyme complex subunit alpha)
- MRPS35 (mitochondrial ribosomal protein S35)
- RTN4IP1 (reticulon 4 interacting protein 1)
- ETFA (electron transfer flavoprotein subunit alpha)
- DLD (dihydrolipoamide dehydrogenase)
- CCNG1 (cyclin G1)
- CDC23 (cell division cycle 23)
- DLAT (dihydrolipoamide S-acetyltransferase)
- RFC3 (replication factor C subunit 3)
- HINT2 (histidine triad nucleotide binding protein 2)
- DUS4L (dihydrouridine synthase 4 like)
- NDUFAB1 (NADH:ubiquinone oxidoreductase subunit AB1)
- GDI2 (GDP dissociation inhibitor 2)
- CCT8 (chaperonin containing TCP1 subunit 8)
- TMPO (thymopoietin)
- IDH2 (isocitrate dehydrogenase (NADP(+)) 2)
- VBP1 (VHL binding protein 1)
- ATG4C (autophagy related 4C cysteine peptidase)
- HADH (hydroxyacyl-CoA dehydrogenase)
- SNX4 (sorting nexin 4)
- ZNF138 (zinc finger protein 138)
- GNPAT (glyceronephosphate O-acyltransferase)
- RWDD4 (RWD domain containing 4)
- SNRPE (small nuclear ribonucleoprotein polypeptide E)
- PMPCB (peptidase, mitochondrial processing subunit beta)
- MTERF3 (mitochondrial transcription termination factor 3)
- EIF3E (eukaryotic translation initiation factor 3 subunit E)
- ATP23 (ATP23 metallopeptidase and ATP synthase assembly factor homolog)
- CHCHD3 (coiled-coil-helix-coiled-coil-helix domain containing 3)
- PEX7 (peroxisomal biogenesis factor 7)
- COX5A (cytochrome c oxidase subunit 5A)
- HPF1 (histone PARylation factor 1)
- HMGN1 (high mobility group nucleosome binding domain 1)
- SRP9 (signal recognition particle 9)
- TCEA1 (transcription elongation factor A1)
- IMMT (inner membrane mitochondrial protein)
- KLHL12 (kelch like family member 12)
- POT1 (protection of telomeres 1)
- ATP5F1C (ATP synthase F1 subunit gamma)
- PRIM1 (DNA primase subunit 1)
- MCM6 (minichromosome maintenance complex component 6)
- LYPLA1 (lysophospholipase 1)
- PCNA (proliferating cell nuclear antigen)
- UBR7 (ubiquitin protein ligase E3 component n-recognin 7)
- ACADM (acyl-CoA dehydrogenase medium chain)
- EIF2A (eukaryotic translation initiation factor 2A)
- XRCC5 (X-ray repair cross complementing 5)
- ESD (esterase D)
- CIAO2A (cytosolic iron-sulfur assembly component 2A)
- CENPH (centromere protein H)
- ARMC1 (armadillo repeat containing 1)
- AIFM1 (apoptosis inducing factor mitochondria associated 1)
- ABCB7 (ATP binding cassette subfamily B member 7)
- UBE2T (ubiquitin conjugating enzyme E2 T)
- OIP5 (Opa interacting protein 5)
- COQ5 (coenzyme Q5, methyltransferase)
- YEATS4 (YEATS domain containing 4)
- ASF1A (anti-silencing function 1A histone chaperone)
- SMIM30 (small integral membrane protein 30)
- KARS1 (lysyl-tRNA synthetase 1)
- CENPQ (centromere protein Q)
- LIN9 (lin-9 DREAM MuvB core complex component)
- TADA1 (transcriptional adaptor 1)
- NIPSNAP3A (nipsnap homolog 3A)
- GPN3 (GPN-loop GTPase 3)
- MRPL1 (mitochondrial ribosomal protein L1)
- NIPSNAP2 (nipsnap homolog 2)
- HAUS1 (HAUS augmin like complex subunit 1)
- UQCRFS1 (ubiquinol-cytochrome c reductase, Rieske iron-sulfur polypeptide 1)
- DCLRE1A (DNA cross-link repair 1A)
- MRPL47 (mitochondrial ribosomal protein L47)
- ATP5PB (ATP synthase peripheral stalk-membrane subunit b)
- ATP5PO (ATP synthase peripheral stalk subunit OSCP)
- PRDX3 (peroxiredoxin 3)
- ATP5F1B (ATP synthase F1 subunit beta)
- DARS1 (aspartyl-tRNA synthetase 1)
- NEDD1 (NEDD1 gamma-tubulin ring complex targeting factor)
- DUT (deoxyuridine triphosphatase)
- FH (fumarate hydratase)
- MTCH2 (mitochondrial carrier 2)
- HMGB1 (high mobility group box 1)
- ISOC1 (isochorismatase domain containing 1)
- GLO1 (glyoxalase I)
- RRM1 (ribonucleotide reductase catalytic subunit M1)
- NSL1 (NSL1 component of MIS12 kinetochore complex)
- VDAC3 (voltage dependent anion channel 3)
- UCHL5 (ubiquitin C-terminal hydrolase L5)
- GTF3A (general transcription factor IIIA)
- CPSF3 (cleavage and polyadenylation specific factor 3)
- SMC2 (structural maintenance of chromosomes 2)
- MRPL39 (mitochondrial ribosomal protein L39)
- CENPU (centromere protein U)
- SRP54 (signal recognition particle 54)
- NARS2 (asparaginyl-tRNA synthetase 2, mitochondrial)
- HMGN2 (high mobility group nucleosomal binding domain 2)
- ABCB10 (ATP binding cassette subfamily B member 10)
